GO0005720 nuclear heterochromatin
Homo sapiens, miEAA, miRWalk GO mature

microRNAs (85):
- hsa-let-7a-5p
- hsa-let-7b-5p
- hsa-let-7c-5p
- hsa-let-7e-5p
- hsa-miR-1-3p
- hsa-miR-100-5p
- hsa-miR-101-3p
- hsa-miR-1236-3p
- hsa-miR-124-3p
- hsa-miR-125b-5p
- hsa-miR-128-3p
- hsa-miR-132-3p
- hsa-miR-138-5p
- hsa-miR-143-3p
- hsa-miR-148a-3p
- hsa-miR-148b-3p
- hsa-miR-149-5p
- hsa-miR-155-5p
- hsa-miR-15a-5p
- hsa-miR-15b-5p
- hsa-miR-16-5p
- hsa-miR-17-5p
- hsa-miR-181a-5p
- hsa-miR-181b-5p
- hsa-miR-181c-5p
- hsa-miR-183-5p
- hsa-miR-186-5p
- hsa-miR-18a-3p
- hsa-miR-18a-5p
- hsa-miR-191-5p
- hsa-miR-192-5p
- hsa-miR-193b-3p
- hsa-miR-194-5p
- hsa-miR-197-3p
- hsa-miR-199a-5p
- hsa-miR-204-5p
- hsa-miR-20a-5p
- hsa-miR-21-5p
- hsa-miR-210-3p
- hsa-miR-215-5p
- hsa-miR-216a-5p
- hsa-miR-217-5p
- hsa-miR-221-3p
- hsa-miR-222-3p
- hsa-miR-23b-3p
- hsa-miR-26a-5p
- hsa-miR-26b-5p
- hsa-miR-27b-3p
- hsa-miR-296-3p
- hsa-miR-29a-3p
- hsa-miR-29b-3p
- hsa-miR-29c-3p
- hsa-miR-30a-5p
- hsa-miR-320a-3p
- hsa-miR-324-5p
- hsa-miR-331-3p
- hsa-miR-335-5p
- hsa-miR-339-5p
- hsa-miR-342-3p
- hsa-miR-342-5p
- hsa-miR-34a-5p
- hsa-miR-369-5p
- hsa-miR-375-3p
- hsa-miR-378a-3p
- hsa-miR-423-5p
- hsa-miR-448
- hsa-miR-449a
- hsa-miR-449b-5p
- hsa-miR-484
- hsa-miR-505-3p
- hsa-miR-505-5p
- hsa-miR-548b-3p
- hsa-miR-590-3p
- hsa-miR-615-3p
- hsa-miR-652-3p
- hsa-miR-744-5p
- hsa-miR-877-3p
- hsa-miR-877-5p
- hsa-miR-9-5p
- hsa-miR-92a-3p
- hsa-miR-93-3p
- hsa-miR-93-5p
- hsa-miR-935
- hsa-miR-940
- hsa-miR-98-5p
